Transcription factor: ASCL4 (achaete-scute family bHLH transcription factor 4)
Species: Homo sapiens
Database: ChEA3 tissue library, cervix
Content: genes co-expressed with the factor in samples of this tissue

Co-expressed genes (300):
TCP11X1 OR10H2 OR6C1 NDUFA12P1 ADAD1 GSTA2 OR5L2 RP11-583F24.3 FAM47B LCE2B AP000859.4 DAZ4 DEFB117 DEFB128 E2F6P2 IGLVIV-64 NDUFA5P7 OR10K1 OR12D1 OR2Y1 OR7E85P RP11-12N13.2 RP11-483E23.3 SLC9B1P1 UBE2DNL
OR4N5 TAAR6 TRGJP1 GU182360.3 OR2M3 SSTR4 OR2M5 RP11-81M19.1 RP11-474L11.3 SCGB1D1 OR1E1 AC092170.1 TRIM64 GNL2P1 KRTAP10-3 KB-1183D5.16 OR5J2 OR4C5 OR13G1 CTD-2049O17.1 FDX1P2 RP11-702C7.1 OR5H15 SOX14 NF1P11
FEM1AP3 GTF2IP8 AC087392.1 RP4-725G10.4 OPN1LW OR51H2P TRBV25OR9-2 RP5-905H7.7 HCFC2P1 AC137675.1 BCRP9 CTD-2613O8.1 FABP9 HSPA8P17 KRTAP26-1 LCE4A NDUFS5P6 OR51A9P RP11-432M8.3 RP11-983C2.1 RP3-431C21.1 KIR3DL3 RP5-925F19.1 LYPLA2P3 CTD-2014N11.3
OR4F6 RP11-164A6.1 CHEK2P3 EIF4A3P1 OR51T1 MEPE MTCO2P20 OR2T3 CYCSP41 TAS1R2 TRBV8-2 RP11-355B11.1 NOTCH2P1 CYP2A7P1 RP11-511P7.4 LDHAL6DP RP11-136I14.3 CRYGB FRG2FP OR51A6P KRT127P SOX1 AC008746.9 XXBAC-BPG118E17.10 CTA-369K23.1
OR9Q2 LINC03043 IGLV3-17 ZFP64P1 UBTFL7 URAD TRIM42 NF1P6 TMEM114 CSN1S1 RP11-31H15.2 AC114783.1 RP11-358N4.6 KRT71 RP11-17M15.4 RP11-288D15.1 RPS20P23 ACTR3BP3 MOS AC068042.1 GSTA7P UGT2B25P RP11-126O22.6 OR2T35 OR56A1
RP11-126O22.9 RP11-19J5.1 RP11-432M8.11 RPL22P5 CDK5P1 TRIM64DP OR1B1 AC093084.1 MEF2AP1 RP11-129I12.3 RP11-23A22.1 RP11-528M18.3 WBP1LP5 DUX4L16 IGKV1D-42 OR51G2 KRTAP13-3 TRAV10 TMEM225 RP11-25P11.2 CT47B1 OR13F1 RP11-101B14.1 MTND4P29 TSPY2
GPR33 UMOD PTP4A1P5 TARS2P1 BSNDP4 USP17L22 RP11-5P18.11 AC007064.29 OR7C2 ADAM20P2 SPATA31E3P REXO1L6P GLT6D1 OR4A47 OR1N2 OR52N3P OR7E111P RP11-126O22.3 RP11-520H14.1 TCEA1P3 KIR3DP1 RP11-702C7.2 OR2AM1P CES5A CTD-2206G10.2
SMR3B FGF6 PRSS3P5 FMO7P RP4-608O15.4 CA5AP1 AC105443.2 SULT1C3 RP11-126O22.2 TRBV10-3 SOHLH1 RP11-2A1.1 RBMY1HP RP4-801G22.3 UNC93B8 KB-67B5.12 RP11-395B20.2 ENO1P2 RP1-62D2.4 FAM47C SPATA31D1 AC087499.7 TRAV18 GKN3P TRAV1-1
APCS RP11-197P3.1 LACRT RP11-580J4.1 NEUROG1 FAM8A4P RP11-1360M22.10 TCP11X3P UBE2D3P4 LCE2C OLIG3 RPS26P30 RP11-344N17.12 RP11-261B23.2 MARK2P13 RP11-712C7.2 LRFN2 OR56A7P FEM1AP2 NAMPTP3 PSMA8 AC103563.7 RP11-570J4.2 OR51S1 PRAMEF5
RP11-573C10.1 RP11-787P24.4 APOBEC1 DNM1P49 KB-288A10.19 LL22NC03-30E12.11 MBD3L2 MTATP6P18 OR10T1P OR10X1 OR2AH1P OR4D8P OR51F3P OR5G5P RP11-289I10.3 RP11-478L17.1 RP11-68D16.1 SSU72L4 TAAR5 RP11-101E5.2 RP11-521C20.1 USP17L9P NDUFB9P3 RP11-200A13.1 TRDV1
KHDC1P1 SOCS5P1 AC018880.1 OR4A7P MBD3L4 OR5B2 C7orf33 ST6GALNAC2P1 MTND1P33 OR4A2P RP13-177J6.3 SPPL2C AC112719.1 RP11-313I2.7 AC004062.2 AC005255.6 BMP15 IGLV10-67 KRTAP9-9 OR2AJ1 OR2M1P OR4D10 OR52S1P OR52Z1 OR5AS1
OR6Y1 REG1CP RP11-1081L13.5 RP11-432M8.20 RP11-736K12.1 RP11-74D3.2 RPL7AP72 ABHD17AP9 AGGF1P4 AL050303.12 AP006288.1 BNIP3P6 CH17-184J24.5 CH17-60O17.4 EI24P1 ELL2P4 FAM218BP FTLP16 GSTA12P GZMOP HNRNPDP2 JCHAINP1 IGLVIV-53 IL25 KIR3DL1
